# respiratory growth: normal rate

Organism: Saccharomyces cerevisiae S288C
Source: Saccharomyces Genome Database phenotype annotations

Growth while utilizing a nonfermentable carbon source.

Genes whose perturbation gives this phenotype (7):
- ATP23 (putative metalloprotease): reduction of function, classical genetics PMID:17135288
- FPR1 (peptidylprolyl isomerase FPR1): null, classical genetics PMID:1705713
- FRE1 (ferric/cupric-chelate reductase): unspecified, classical genetics, YPGE PMID:7505388
- OM14 (Om14p): null, classical genetics PMID:16689936
- PET18 (Pet18p): null, classical genetics PMID:12684875
- PTH1 (aminoacyl-tRNA hydrolase): null, classical genetics, nonfermentable carbon source (glycerol) | rich medium PMID:12799450
- tH(GUG)Q (tRNA-His): reduction of function, classical genetics, nonfermentable carbon source (glycerol) PMID:16777356

Further genes annotated to more specific terms (3):
- AGC1 (citrin)
- GEF1 (Gef1p)
- GUF1 (GTPase GUF1)

Child terms with annotated genes: respiratory growth: normal rate (iron trichloride) (1); respiratory growth: normal rate (iron(2+) sulfate) (1); respiratory growth: normal rate (glycerol) (1); respiratory growth: normal rate (ethanol) (1)
